Pathway: Glycolysis
Species: Homo sapiens
Database: PANTHER Pathway, Enrichment Map gene sets
Identifier: P00024

Genes (17):
HK1, PFKM, PKLR, PGAM4, PGAM2, TPI1, BPGM, PFKL, ALDOA, PKM, ENO1, GPI, HK2, PGK1, HKDC1, ENO2, GAPDH
